microRNA set: tryptophanyl-tRNA aminoacylation (GO:0006436)
Species: Homo sapiens
Database: miEAA, GO Annotations indirect mature

microRNAs (39):
hsa-miR-1251-3p hsa-miR-1273h-5p hsa-miR-149-3p hsa-miR-1587 hsa-miR-16-5p hsa-miR-218-5p hsa-miR-26b-5p hsa-miR-30b-3p hsa-miR-30c-1-3p hsa-miR-30c-2-3p hsa-miR-320a-3p hsa-miR-3620-5p hsa-miR-3622b-5p hsa-miR-3689a-3p hsa-miR-3689b-3p hsa-miR-3689c hsa-miR-4253 hsa-miR-4641 hsa-miR-4675 hsa-miR-4728-5p hsa-miR-4741 hsa-miR-5680 hsa-miR-5692a hsa-miR-581 hsa-miR-6750-3p
hsa-miR-6779-5p hsa-miR-6780a-5p hsa-miR-6785-5p hsa-miR-6788-5p hsa-miR-6799-5p hsa-miR-6805-5p hsa-miR-6829-5p hsa-miR-6862-5p hsa-miR-6883-5p hsa-miR-7106-5p hsa-miR-7158-5p hsa-miR-887-5p hsa-miR-92b-3p hsa-miR-95-5p
